# LINOLENIC ACID

Organism: Homo sapiens
Source: DGIdb

Targets (20):
- ALDH1A1 (aldehyde dehydrogenase 1 family member A1): DTC
- ALOX15 (arachidonate 15-lipoxygenase): DTC
- ALOX15B (arachidonate 15-lipoxygenase type B): DTC
- ATG4B (autophagy related 4B cysteine peptidase): DTC
- CYP3A4 (cytochrome P450 family 3 subfamily A member 4): DTC
- EHMT2 (euchromatic histone lysine methyltransferase 2): DTC
- FFAR1 (free fatty acid receptor 1): agonist; DTC, GuideToPharmacology
- FFAR4 (free fatty acid receptor 4): agonist; GuideToPharmacology
- GLS (glutaminase): DTC
- HSD17B10 (hydroxysteroid 17-beta dehydrogenase 10): DTC
- KAT2A (lysine acetyltransferase 2A): DTC
- MAPT (microtubule associated protein tau): DTC
- NFE2L2 (NFE2 like bZIP transcription factor 2): DTC
- POLH (DNA polymerase eta): DTC
- POLI (DNA polymerase iota): DTC
- POLK (DNA polymerase kappa): DTC
- RECQL (RecQ like helicase): DTC
- TDP1 (tyrosyl-DNA phosphodiesterase 1): DTC
- VDR (vitamin D receptor): DTC
- WRN (WRN RecQ like helicase): DTC
